cell cycle phase transition
Xenopus laevis, Gene Ontology annotations

The cell cycle process by which a cell commits to entering the next cell cycle phase.

Identifier: GO:0044770
Synonyms: cell cycle transition
Parent terms: is a cell cycle process
Child terms with annotated genes: meiotic cell cycle phase transition (4); mitotic cell cycle phase transition (35); cell cycle G2/M phase transition (16); cell cycle G1/S phase transition (3)
Aspect: biological process
Evidence codes: ISS sequence or structural similarity

Genes annotated directly (1):
- tipin.L (timeless interacting protein L homeolog): acts upstream of or within, ISS

Further genes annotated to more specific terms (39):
spdyc.L ccnb3.S ppp2r2d.S ccnb1.L arpp19.L ccnb3.L ccnd2.L chmp7.L ccnd1.L ndc80.L ube2s.S ube2s.L cdk1.S cdk1.L plk1.S fbxl15.L ccnb1.S arpp19.S ndc80.S cdk14.L notch1.L ccna2.L spast.S ccnb2.S ccnb1.2.L
spdyc.S mcidas.L foxm1.S ccna2.S ccnb1.2.S ccnb2.L chmp4b.L ensa.S ube2c.L mastl.L stk10.S chmp2a.L skp2.L ccnd2.S
